# CANNABINOL

Organism: Homo sapiens
Source: Probes & Drugs

Targets (20):
- HTR2A (5-hydroxytryptamine receptor 2A): cellular pActivity 5.31
- CYP1A1 (cytochrome P450 family 1 subfamily A member 1): biochemical pActivity 6.27
- SLC6A2 (solute carrier family 6 member 2): cellular pActivity 5.94
- CYP1B1 (cytochrome P450 family 1 subfamily B member 1): biochemical pActivity 6.83
- SLC6A4 (solute carrier family 6 member 4): cellular pActivity 5.47
- TRPV3 (transient receptor potential cation channel subfamily V member 3): biochemical pActivity 5.16
- CYP1A2 (cytochrome P450 family 1 subfamily A member 2): biochemical pActivity 7.1
- TRPV4 (transient receptor potential cation channel subfamily V member 4): biochemical pActivity 5.03; cellular pActivity 4.79
- TRPA1 (transient receptor potential cation channel subfamily A member 1): biochemical pActivity 6.68; cellular pActivity 6.75
- CYP2J2 (cytochrome P450 family 2 subfamily J member 2): biochemical pActivity 4.72
- CNR2 (cannabinoid receptor 2): biochemical pActivity 6.8; cellular pActivity 7.14
- TRPV1 (transient receptor potential cation channel subfamily V member 1): biochemical pActivity 4.65; cellular pActivity 5.21
- SCN9A (sodium voltage-gated channel alpha subunit 9): blocker; biochemical pActivity 4.74
- CYP2B6 (cytochrome P450 family 2 subfamily B member 6): biochemical pActivity 5.0
- TRPM8 (transient receptor potential cation channel subfamily M member 8): cellular pActivity 6.68
- OPRM1 (opioid receptor mu 1): cellular pActivity 5.49
- CYP2A6 (cytochrome P450 family 2 subfamily A member 6): biochemical pActivity 5.26
- TRPV2 (transient receptor potential cation channel subfamily V member 2): activator; biochemical pActivity 4.76; cellular pActivity 4.72
- CNR1 (cannabinoid receptor 1): agonist, partial agonist; biochemical pActivity 6.25; cellular pActivity 7.16
- SCN10A (sodium voltage-gated channel alpha subunit 10): blocker; biochemical pActivity 4.8
